indole-3-acetaldehyde reductase (NADPH) activity
Nakaseomyces glabratus CBS 138, Gene Ontology annotations

Catalysis of the reaction: indole-3-ethanol + NADP+ = (indol-3-yl)acetaldehyde + H+ + NADPH.

Identifier: GO:0047019
Parent terms: is a oxidoreductase activity, acting on the CH-OH group of donors, NAD or NADP as acceptor
Aspect: molecular function
Evidence codes: IEA electronic annotation

Genes annotated directly (1):
- CAGL0J09394g: enables, IEA
